# hereditary spastic paraplegia 5A

Organism: Danio rerio
Source: Alliance of Genome Resources disease annotations
Evidence codes: IEA electronic annotation

A hereditary spastic paraplegia that is characterized by progressive muscle weakness and paraplegia and has material basis in mutation in the CYP7B1 gene on chromosome 8q12.

Associated genes (1):
- cyp7b1 (cytochrome P450 family 7 subfamily B member 1): implicated via orthology, IEA based on CYP7B1 (Hsa)

Identifier: DOID:0110810
Synonyms: autosomal recessive spastic paraplegia 5A; autosomal recessive spastic paraplegia type 5A; SPG5A
Parent terms: is a autosomal recessive disease; is a hereditary spastic paraplegia
